# TG(20:0/18:2(9Z,12Z)/20:3n6)

Organism: Homo sapiens
Source: Harmonizome dataset HMDB Metabolites of Enzymes
Set type: metabolite
Association: protein-metabolite associations by manual literature curation
Measurement: association by literature curation

Genes (34):
- APOA1 (apolipoprotein A1)
- APOA4 (apolipoprotein A4)
- APOA5 (apolipoprotein A5)
- APOB (apolipoprotein B)
- APOC3 (apolipoprotein C3)
- APOE (apolipoprotein E)
- CD36 (CD36 molecule (CD36 blood group))
- CEL (carboxyl ester lipase)
- CES1 (carboxylesterase 1)
- CETP (cholesteryl ester transfer protein)
- CPT1A (carnitine palmitoyltransferase 1A)
- CPT1B (carnitine palmitoyltransferase 1B)
- CPT2 (carnitine palmitoyltransferase 2)
- DGAT1 (diacylglycerol O-acyltransferase 1)
- DGAT2 (diacylglycerol O-acyltransferase 2)
- LIPA (lipase A, lysosomal acid type)
- LIPC (lipase C, hepatic type)
- LIPE (lipase E, hormone sensitive type)
- LIPF (lipase F, gastric type)
- LIPG (lipase G, endothelial type)
- LPL (lipoprotein lipase)
- MGLL (monoglyceride lipase)
- MOGAT1 (monoacylglycerol O-acyltransferase 1)
- MOGAT2 (monoacylglycerol O-acyltransferase 2)
- MOGAT3 (monoacylglycerol O-acyltransferase 3)
- MTTP (microsomal triglyceride transfer protein)
- P4HB (prolyl 4-hydroxylase subunit beta)
- PLB1 (phospholipase B1)
- PNLIP (pancreatic lipase)
- PNLIPRP1 (pancreatic lipase related protein 1)
- PNLIPRP2 (pancreatic lipase related protein 2 (gene/pseudogene))
- PNPLA3 (patatin like domain 3, 1-acylglycerol-3-phosphate O-acyltransferase)
- PNPLA4 (patatin like domain 4, phospholipase and triacylglycerol lipase)
- SLC27A1 (solute carrier family 27 member 1)

Link: http://www.hmdb.ca/metabolites/HMDB45881
